diacylglycerol binding
Gallus gallus, Gene Ontology annotations

Binding to a diacylglycerol, a diester of glycerol and two fatty acids.

Identifier: GO:0019992
Parent terms: is a lipid binding
Aspect: molecular function
Evidence codes: IEA electronic annotation

Genes annotated directly: enables, IEA (56):
A0A8V0X2W5 A0A8V0Y343 A0A8V0ZA37 AKAP13 ARHGAP29 ARHGAP45 ARHGEF18 ARHGEF2 ARHGEF28 BRAF CDC42BPA CDC42BPB CHN1 CIT DEF8 DGKA DGKB DGKD DGKE DGKG DGKH DGKK DGKQ GMIP KSR1
KSR2 LOC107050724 LOC107050760 LOC107057318 LOC415414 LOC429032 MYO9A MYO9B PDZD8 PLTP PRKCA PRKCB PRKCD PRKCE PRKCH PRKCI PRKCQ PRKCZ PRKD1 PRKD3 RACGAP1 RASGRP1 RASGRP3 ROCK1 ROCK2
STAC TNS2 TNS3 UNC13A VAV2 VAV3
